Organism: Homo sapiens
Source: miEAA, miRPathDB Reactome mature

microRNAs (2):
hsa-miR-483-3p, hsa-miR-22-3p

microRNA set: Activated NTRK2 signals through FYN
